insulin-like growth factor receptor signaling pathway
Xenopus laevis, Gene Ontology annotations

The series of molecular signals initiated by a ligand binding to an insulin-like growth factor receptor on the surface of a target cell, and ending with the regulation of a downstream cellular process, e.g. transcription.

Identifier: GO:0048009
Synonyms: IGF receptor signaling pathway; IGF receptor signalling pathway
Parent terms: is a cell surface receptor protein tyrosine kinase signaling pathway
Aspect: biological process
Evidence codes: IDA direct assay; ISS sequence or structural similarity

Genes annotated directly (2):
- igf1r.S (insulin like growth factor 1 receptor S homeolog): acts upstream of or within, IDA PMID:1847619
- igfbp5.L (insulin like growth factor binding protein 5 L homeolog): acts upstream of or within, IDA PMID:11709186

Genes annotated directly: acts upstream of or within, ISS (4):
akt1.S, irs1.L, irs4.S, pik3r1.S
